# mitotic sister chromatid cohesion (GO:0007064)

Organism: Mus musculus
Source: miEAA, GO Annotations indirect mature

microRNAs (44):
mmu-miR-129-1-3p, mmu-miR-1192, mmu-miR-302b-3p, mmu-miR-291a-3p, mmu-miR-34b-5p, mmu-miR-3064-5p, mmu-miR-3085-3p, mmu-miR-324-3p, mmu-miR-302d-3p, mmu-miR-5127, mmu-miR-5101, mmu-miR-3470b, mmu-miR-302a-3p, mmu-miR-760-5p, mmu-miR-3087-3p, mmu-miR-329-3p, mmu-miR-129-5p, mmu-miR-412-3p, mmu-miR-295-3p, mmu-miR-669b-5p, mmu-miR-3110-5p, mmu-miR-294-3p, mmu-miR-703, mmu-miR-24-3p, mmu-miR-362-3p,
mmu-miR-5125, mmu-miR-1896, mmu-miR-377-3p, mmu-miR-17-5p, mmu-miR-340-5p, mmu-miR-129-2-3p, mmu-miR-105, mmu-miR-709, mmu-miR-9-5p, mmu-miR-223-3p, mmu-miR-342-3p, mmu-miR-758-3p, mmu-miR-301b-3p, mmu-miR-343, mmu-miR-3473c, mmu-miR-19b-3p, mmu-miR-150-5p, mmu-miR-495-3p, mmu-miR-1983
